Organism: Mus musculus
Source: Enrichr library MGI Mammalian Phenotype Level 4 2024
Set type: genes associated with a phenotype
Resource: http://www.informatics.jax.org/

Genes (27):
Adamts1, Adcy6, Agt, Akr1b1, Aqp1, Bsnd, Clcn2, Cltrn, Col4a4, Cybb, CYP2C23P, Drd3, Hsd11b2, Mas1, Pou3f3, Ptger1, Spp1, Slc12a1, Slc12a3, Slc4a11, Stk39, Tgfb1, Umod, Upk2, Vav2,
Vav3, Wnk1

Gene set: Decreased Urine Sodium Level MP:0006317
